Organism: Danio rerio
Source: FishEnrichr library GO Biological Process 2018
Set type: genes annotated to a Gene Ontology biological process

Genes (9):
- tie1 (tyrosine kinase with immunoglobulin-like and EGF-like domains 1)
- bmp7b (bone morphogenetic protein 7b)
- csf1rb (colony stimulating factor 1 receptor, b)
- erbb4b (erb-b2 receptor tyrosine kinase 4b)
- pak2b (p21 protein (Cdc42/Rac)-activated kinase 2b)
- csf1ra (colony stimulating factor 1 receptor, a)
- bmp7a (bone morphogenetic protein 7a)
- met (MET proto-oncogene, receptor tyrosine kinase)
- pak2a (p21 protein (Cdc42/Rac)-activated kinase 2a)

Set: ntrk1
